# keratinocyte proliferation

Organism: Homo sapiens
Source: Harmonizome dataset GO Biological Process Annotations 2015
Set type: biological process

The multiplication or reproduction of keratinocytes, resulting in the expansion of a cell population. Keratinocytes are epidermal cells which synthesize keratin and undergo a characteristic change as they move upward from the basal layers of the epidermis to the cornified (horny) layer of the skin. (Gene Ontology, GO_0043616)

Genes (13):
- CDH13 (cadherin 13)
- EREG (epiregulin)
- FERMT1 (FERM domain containing kindlin 1)
- FGF10 (fibroblast growth factor 10)
- FST (follistatin)
- IRF6 (interferon regulatory factor 6)
- KLK8 (kallikrein related peptidase 8)
- KRT2 (keratin 2)
- PPARD (peroxisome proliferator activated receptor delta)
- PTCH1 (patched 1)
- SDR16C5 (short chain dehydrogenase/reductase family 16C member 5)
- TP63 (tumor protein p63)
- WNT16 (Wnt family member 16)

Link: http://amigo.geneontology.org/amigo/term/GO:0043616
